Organism: Homo sapiens
Source: ChEA3 tissue library, urinary
Content: genes co-expressed with the factor in samples of this tissue

Co-expressed genes (300):
LY6G6C, NEU2, KRTAP3-3, NOTUM, KRT31, DSG4, KRTAP9-8, SP6, KRTAP9-4, KRTAP9-2, KRTAP9-9, PRR9, KRT39, KRT33B, FGF4, KRTAP3-2, MT4, KRTAP4-6, TCHH, KRTAP9-7, KRTAP1-3, KRTAP9-3, FGF20, VSIG8, TCHHL1,
RLBP1, KRT82, KRTAP3-1, DAZ2, GPRC5D, CST1, KRT36, AXIN2, PSORS1C2, CST2, DAZ1, KRT71, KRT23, KRTAP4-2, KRTAP2-4, KRT35, RP11-190A12.7, KRTAP4-4, DAZ4, ABC9-43961700F1.1, DAMA-236L13.19, GPX5, CIMIP1, KRTAP2-1, AC037482.2,
APCDD1, RNF43, KRT32, KRTAP4-7, KRTAP4-3, KRTAP1-5, KRTAP4-12, NPY4R, OR10H2, KRT86, CST5, KRT27, BMP4, DSC1, TBXT, NPY4R2, GGH, AL591704.7, KLK6, NMUR2, AMELX, TGM6, KRTAP4-9, LY6G6D, KRT38,
BAMBI, LRRC15, ENDOU, POTEB2, GPR83, RP4-620E11.5, FRMPD1, MUCL1, TBC1D3P7, PGC, KRT9, KRT43P, HSD11B1, TTPA, KRT34, AMBN, KLK7, KRT80, KRTAP1-1, XKRX, PLA2G4D, ASCL5, CCNO, KRTAP2-2, AC004911.2,
COMP, KRT33A, CCDC68, KRT83, TGM3, TMPRSS11E, CRYBA2, GLCE, ASCL2, KRTAP4-1, DEFB113, KRT85, HS2ST1, KRT37, KRT6C, PRRX2, MAGEA9B, CCK, CDSN, PHGR1, KRT28, KRT16P3, DKK4, KRT84, TRBV6-8,
LOX, RP11-268G12.2, CHMP4C, PLA2G4A, KLK8, BCL2L15, IFNGR1, HOPX, MSX2, LGALSL, BHLHE23, SYT7, RP11-96J15.2, SPTLC1P4, GPR15LG, SLC44A1, KRT8, LBP, OR1Q1, INSC, RPTN, PPL, VWA5A, LGALS3, LL0XNC01-131B10.2,
LCE3A, RAB6A, SPRR2G, BNIP3P41, SPRR2D, RP11-599B13.9, LIPM, KRT76, SPRR3, CNFN, VSIG10L, GPSM2, IFNA2, CRCT1, LORICRIN, SPRR1A, AC234582.2, BSX, SLURP1, NOX1, KRT10, LCE2A, LRATD1, KPRP, CTC-518B2.8,
LCE3E, ALDH3B2, LCE1E, PI4K2B, LYPD2, KPLCE, NPSR1, KRT1, LIPK, IL36RN, BPIFC, RP11-300I6.5, ALOX12B, KRTDAP, KRTAP4-5, SPRR2E, IL38, KLK13, CSTP2, WNT16, SDR9C7, DSG1, DEFB103B, LCE2B, MPZL3,
S100A7, IL36A, SERPINB13, NKD1, DEFB103A, LCE3C, CRNN, SDR16C5, ABCA12, RP11-856M7.8, KRT78, WFDC5, LCE2C, IGHV3-79, TRPA1, LCE1B, SPINK5, EPGN, LCE6A, MPZL2, FLG2, KRT2, SPRR1B, TMEM45B, XGY1,
SCEL, CLDN17, SPINK7, SERPINB11, LCE1C, POLR3GP2, STK38L, TMPRSS11B, SPRR2A, SFRP5, LCE3D, UNC13D, KLK14, TMPRSS11F, KRT8P38, AC073387.2, KRT16, AC004231.7, AC003958.1, KRT41P, KLK12, FRG2JP, KRTAP16-1, DSC2, ZNF474,
ASPRV1, TMPRSS11D, RP11-64C12.7, SPRR2B, OXR1, SERPINB12, GOLGA2P10, FOXN1, HTR3E, STT3B, TUFT1, EPOP, LCE2D, RP11-12D5.6, CASP5, OR1J4, RP1-140J1.4, PI3, MTRF1LP2, RP4-659I19.1, ALK, NSF, FAM3D, FLG, CARD16,
EFNA3, POF1B, PERP, KRT18, SLC1A5, MYH14, RAB25, AC008155.2, A2ML1, SLC6A14, CSTB, GABRA3, SLC46A2, SBSN, NCCRP1, JUP, TTC9, TACSTD2, RANBP9, SLC28A3, NDUFA5P9, RP1-21P18.1, APOL1, TGM1, RP11-321E8.8

Transcription factor: DLX3 (distal-less homeobox 3)
